GO term: purine ribonucleoside salvage
Species: Danio rerio
Database: Gene Ontology annotations
Description: Any process which produces a purine nucleoside from derivatives of it, without de novo synthesis.
Identifier: GO:0006166
Parent terms: is a purine-containing compound salvage; is a nucleoside salvage; is a purine ribonucleoside biosynthetic process
Aspect: biological process
Evidence codes: IEA electronic annotation

Genes annotated directly (1):
- prtfdc1a (phosphoribosyl transferase domain containing 1a): involved in, IEA
